Gene set: Exacerbation Of Idiopathic Pulmonary Fibrosis
Species: Homo sapiens
Database: Harmonizome dataset DisGeNET Gene-Disease Associations
Link: https://www.disgenet.org/browser/0/1/0/C2242482
Set type: disease
Association: gene-disease associations curated from genetic association studies
Measurement: genetic association by data aggregation from genome-wide association and other genetic association studies

Genes (12):
ADIPOQ, ANXA1, CCL2, CRP, CXCL10, DCN, HMGB1, IFNG, LEP, RASA1, RGS6, SSRP1
